Organism: Mus musculus
Source: Enrichr library Allen Brain Atlas 10x scRNA 2021
Set type: marker genes of a cell type
Resource: https://portal.brain-map.org/

Up-regulated or higher (9):
Acvr2a, Hap1, Arhgap6, Chst9, Lcorl, Ptpro, Rfx3, Ube2e3, Xist

Down-regulated or lower (61):
Zfp322a Bend6 Dnm3 Ssh2 Ptprj Csrnp3 Slc38a1 Dnaja1 Ldb2 Coxfa4 Frmpd4 Ppia Luzp1 Eif2s2 Khdrbs3 Sms Eef2 Ap4s1 Ckb Rab10os Eps15 Elavl2 Stau2 Scg5 Selenok
Hycc2 Rap1gds1 Nmt2 Nrsn1 Cit Scn2b Ndrg3 Efhd2 Slc25a3 Tppp Hecw2 Cbarp Morf4l1 Nol4 Gm10684 Tspyl4 Syt4 Tubb4a Smc6 Hspa8 Fmn2 Lmbrd1 Rpl28 Taf1c Pde4d
Arhgef4 Dusp3 Tmem222 Stx1b Vsnl1 Dennd5b Clstn3 Rplp0 Pfdn2 Gm4131 Frrs1l

Gene list: Mouse 168 L2/3 IT ENTl
